Organism: Homo sapiens
Source: miEAA, GO Annotations indirect mature

microRNAs (297):
hsa-miR-6750-5p, hsa-miR-484, hsa-miR-4493, hsa-miR-3191-5p, hsa-miR-1910-3p, hsa-miR-4685-5p, hsa-miR-455-3p, hsa-miR-4770, hsa-miR-3125, hsa-miR-4538, hsa-miR-92a-3p, hsa-miR-31-5p, hsa-miR-383-3p, hsa-miR-5091, hsa-miR-6869-5p, hsa-miR-24-3p, hsa-miR-1270, hsa-miR-7162-3p, hsa-miR-181a-5p, hsa-miR-4457, hsa-miR-6875-5p, hsa-miR-4673, hsa-miR-519e-5p, hsa-miR-377-3p, hsa-miR-125b-2-3p,
hsa-miR-15b-5p, hsa-miR-4537, hsa-miR-6715b-5p, hsa-miR-513b-5p, hsa-miR-21-5p, hsa-miR-26b-5p, hsa-miR-629-3p, hsa-miR-5186, hsa-miR-324-5p, hsa-miR-708-5p, hsa-miR-4668-5p, hsa-miR-190a-3p, hsa-miR-128-3p, hsa-miR-597-3p, hsa-miR-3681-3p, hsa-miR-8485, hsa-miR-136-5p, hsa-miR-6834-5p, hsa-miR-186-5p, hsa-miR-6851-5p, hsa-miR-8084, hsa-miR-5681a, hsa-miR-3714, hsa-miR-1972, hsa-miR-4443,
hsa-miR-1290, hsa-miR-7-5p, hsa-miR-4654, hsa-miR-6760-5p, hsa-miR-877-5p, hsa-miR-4319, hsa-miR-328-3p, hsa-miR-340-3p, hsa-miR-149-5p, hsa-miR-624-3p, hsa-miR-335-5p, hsa-miR-320b, hsa-miR-181d-5p, hsa-miR-4297, hsa-miR-1248, hsa-miR-335-3p, hsa-miR-6840-3p, hsa-miR-5693, hsa-miR-23b-3p, hsa-miR-181c-5p, hsa-miR-5582-5p, hsa-miR-4303, hsa-miR-4755-3p, hsa-miR-4692, hsa-miR-6773-3p,
hsa-miR-4514, hsa-miR-6868-3p, hsa-miR-7854-3p, hsa-miR-134-3p, hsa-miR-744-5p, hsa-miR-4789-3p, hsa-miR-1233-5p, hsa-miR-620, hsa-miR-4708-5p, hsa-miR-4789-5p, hsa-miR-125a-5p, hsa-miR-4269, hsa-miR-1249-5p, hsa-miR-4719, hsa-miR-339-5p, hsa-miR-6837-5p, hsa-miR-6508-3p, hsa-miR-486-3p, hsa-miR-545-3p, hsa-miR-17-5p, hsa-miR-338-3p, hsa-miR-1827, hsa-miR-301a-5p, hsa-miR-561-3p, hsa-miR-4318,
hsa-miR-324-3p, hsa-miR-6086, hsa-miR-4653-5p, hsa-miR-6731-5p, hsa-miR-432-5p, hsa-miR-4530, hsa-miR-4716-5p, hsa-miR-27a-3p, hsa-miR-101-3p, hsa-let-7f-5p, hsa-miR-544b, hsa-miR-329-3p, hsa-miR-1291, hsa-miR-20a-5p, hsa-miR-208a-3p, hsa-miR-4778-3p, hsa-miR-3123, hsa-miR-5571-3p, hsa-miR-4327, hsa-miR-5011-5p, hsa-miR-4471, hsa-miR-3920, hsa-miR-25-3p, hsa-miR-373-5p, hsa-miR-652-3p,
hsa-miR-4740-3p, hsa-miR-106b-5p, hsa-miR-4774-3p, hsa-miR-5586-5p, hsa-miR-29a-5p, hsa-miR-4796-3p, hsa-miR-4536-5p, hsa-miR-146a-3p, hsa-miR-6734-3p, hsa-miR-296-3p, hsa-miR-548c-3p, hsa-miR-302f, hsa-miR-3613-3p, hsa-miR-605-3p, hsa-miR-10a-5p, hsa-miR-876-5p, hsa-miR-365a-3p, hsa-miR-1298-5p, hsa-miR-92a-1-5p, hsa-miR-6134, hsa-miR-196a-5p, hsa-miR-216a-3p, hsa-miR-432-3p, hsa-miR-26a-5p, hsa-miR-3662,
hsa-miR-200b-3p, hsa-miR-5702, hsa-miR-192-3p, hsa-miR-301b-5p, hsa-miR-615-3p, hsa-miR-4775, hsa-miR-6827-3p, hsa-miR-362-3p, hsa-miR-377-5p, hsa-miR-320c, hsa-miR-6851-3p, hsa-miR-6859-5p, hsa-miR-6822-5p, hsa-miR-27b-3p, hsa-miR-6880-5p, hsa-miR-382-3p, hsa-miR-6133, hsa-miR-6775-3p, hsa-miR-100-5p, hsa-let-7e-5p, hsa-miR-1228-3p, hsa-miR-4683, hsa-miR-3126-5p, hsa-miR-7975, hsa-miR-4645-5p,
hsa-miR-4293, hsa-miR-6512-5p, hsa-miR-937-5p, hsa-miR-193b-3p, hsa-miR-3667-3p, hsa-miR-1288-5p, hsa-miR-4769-5p, hsa-miR-6130, hsa-miR-5581-5p, hsa-miR-429, hsa-miR-3974, hsa-miR-4510, hsa-miR-151a-5p, hsa-miR-488-3p, hsa-miR-1226-3p, hsa-miR-18a-3p, hsa-miR-122-5p, hsa-miR-3152-5p, hsa-miR-369-3p, hsa-miR-7977, hsa-miR-4648, hsa-miR-3916, hsa-miR-219b-3p, hsa-miR-8085, hsa-miR-504-3p,
hsa-miR-6895-5p, hsa-miR-6511a-5p, hsa-miR-1246, hsa-miR-6129, hsa-miR-320a-3p, hsa-miR-372-5p, hsa-miR-519d-5p, hsa-miR-6743-5p, hsa-miR-3921, hsa-miR-218-5p, hsa-miR-3689d, hsa-miR-6515-5p, hsa-miR-6778-5p, hsa-miR-30a-5p, hsa-miR-138-1-3p, hsa-miR-6770-5p, hsa-miR-19b-3p, hsa-miR-301a-3p, hsa-miR-330-3p, hsa-miR-3135b, hsa-miR-208b-3p, hsa-miR-5583-3p, hsa-miR-4649-3p, hsa-miR-10b-5p, hsa-miR-371a-5p,
hsa-miR-616-5p, hsa-miR-181b-5p, hsa-miR-3907, hsa-miR-4251, hsa-miR-10b-3p, hsa-miR-196b-5p, hsa-miR-139-5p, hsa-miR-6866-5p, hsa-miR-23a-3p, hsa-miR-6877-5p, hsa-miR-1229-3p, hsa-miR-6797-5p, hsa-miR-505-3p, hsa-miR-6126, hsa-miR-331-3p, hsa-miR-6892-5p, hsa-miR-646, hsa-miR-143-3p, hsa-miR-1252-3p, hsa-miR-6499-3p, hsa-miR-143-5p, hsa-miR-5690, hsa-miR-185-5p, hsa-miR-1301-3p, hsa-miR-195-5p,
hsa-miR-16-5p, hsa-miR-3620-3p, hsa-miR-515-5p, hsa-miR-384, hsa-miR-4640-5p, hsa-miR-3685, hsa-miR-15a-5p, hsa-miR-125b-5p, hsa-miR-877-3p, hsa-miR-6088, hsa-miR-194-3p, hsa-miR-124-3p, hsa-miR-107, hsa-miR-4726-5p, hsa-miR-6516-5p, hsa-miR-4430, hsa-miR-603, hsa-miR-216a-5p, hsa-miR-3167, hsa-miR-4453, hsa-miR-93-5p, hsa-miR-371b-5p, hsa-miR-6127, hsa-miR-139-3p, hsa-miR-4688,
hsa-miR-935, hsa-miR-1253, hsa-miR-3941, hsa-let-7b-5p, hsa-miR-200c-3p, hsa-miR-4732-5p, hsa-miR-548au-3p, hsa-miR-4475, hsa-miR-6879-3p, hsa-miR-6870-3p, hsa-miR-6781-5p, hsa-miR-3652, hsa-miR-500b-3p, hsa-miR-129-5p, hsa-miR-1180-3p, hsa-miR-17-3p, hsa-miR-8059, hsa-miR-7847-3p, hsa-miR-1292-3p, hsa-miR-6853-5p, hsa-miR-339-3p, hsa-miR-423-5p

microRNA set: MHC class I protein binding (GO:0042288)
